Organism: Dictyostelium discoideum
Source: Gene Ontology annotations
Aspect: biological process
Evidence codes: IEA electronic annotation

Genes annotated directly (3):
- crtp1 (chloroquine resistance transporter-like protein): involved in, IEA
- crtp2 (chloroquine resistance transporter-like protein): involved in, IEA
- crtp3 (chloroquine resistance transporter-like protein): involved in, IEA

Further genes annotated to more specific terms (2):
DDB_G0278161, DDB_G0292132

GO term: xenobiotic transport
The directed movement of a xenobiotic into, out of or within a cell, or between cells, by means of some agent such as a transporter or pore. A xenobiotic is a compound foreign to the organism exposed to it. It may be synthesized by another organism (like ampicilin) or it can be a synthetic chemical.
Identifier: GO:0042908
Parent terms: is a transport
Child terms with annotated genes: xenobiotic export from cell (2)
